Relations of Homo sapiens TMEM82 in curated interaction databases, through Pathway Commons

TMEM82 interacts with APOA2 (BioGRID) [PMID 32296183]; CYP4F2 (BioGRID) [PMID 32296183]; H2BC12L (IntAct/BioGRID) [PMID 30021884]; MS4A1 (BioGRID) [PMID 32296183].